Disease: hypoparathyroidism-deafness-renal disease syndrome
Species: Danio rerio
Database: Alliance of Genome Resources disease annotations
Description: A chromosomal deletion syndrome that is characterized by autosomal dominant inheritance of hypoparathyroidism, sensorineural deafness and progressive renal failure and that has material basis in chromosome deletion that results in haploinsufficiency of the GATA3 gene on chromosome 10p14.
Identifier: DOID:0060878
Synonyms: Barakat syndrome; GATA3-RELATED CONDITION; HDR; HDRS; HDR syndrome; hypoparathyroidism, sensorineural deafness, and renal disease
Parent terms: is a chromosomal deletion syndrome; is a sensorineural hearing loss; is a hypoparathyroidism; is a nephrosis
Evidence codes: IEA electronic annotation

Associated genes (1):
- gata3 (GATA binding protein 3): implicated via orthology, IEA based on GATA3 (Hsa), Gata3 (Mmu)
